primary ciliary dyskinesia 39
Homo sapiens, Alliance of Genome Resources disease annotations

A primary ciliary dyskinesia characterized by ciliary kinetic defects in some patients, chronic sinopulmonary infections beginning soon after birth and laterality defects in about half of patients that has material basis in homozygous or compound heterozygous mutation in the LRRC56 gene on chromosome 11p15.5.

Identifier: DOID:0111854
Synonyms: CILD39; LRRC56-related condition; primary ciliary dyskinesia 39 with or without situs inversus
Parent terms: is a autosomal recessive disease; is a primary ciliary dyskinesia
Evidence codes: IAGP association of genotype and phenotype; IEA electronic annotation

Associated genes (1):
- LRRC56 (leucine rich repeat containing 56): implicated, IAGP | implicated via orthology, IEA based on Lrrc56 (Mmu)
